MP_DILATED_ASCENDING_AORTA
Mus musculus, MSigDB 2026.2.Mm, Mammalian Phenotype Ontology

the luminal space of the ascending aorta is increased in volume or area, usually with an increase of contained fluid

Exact source: MP:0010470

Members (10):
Foxe3, Mus81, Thsd4, Galnt1, Fbn1, Tgfbr1, Atp7a, Efemp2, Tgfbr2, Tgfb2
